Organism: Mus musculus
Source: NCI-Nature Pathway Interaction Database, Enrichment Map gene sets
Note: members projected from human orthologs

Genes (3):
- Foxa3 (forkhead box A3)
- Foxa1 (forkhead box A1)
- Foxa2 (forkhead box A2)

Pathway: FOXA transcription factor networks
